# response to interleukin-1

Organism: Rattus norvegicus
Source: Gene Ontology annotations
Aspect: biological process
Evidence codes: IDA direct assay; IEA electronic annotation; IEP expression pattern; IMP mutant phenotype; ISO sequence orthology; ISS sequence or structural similarity

Any process that results in a change in state or activity of a cell or an organism (in terms of movement, secretion, enzyme production, gene expression, etc.) as a result of an interleukin-1 stimulus.

Genes annotated directly (29):
- Anxa1 (annexin A1): involved in, IEP PMID:11311405
- App (amyloid beta precursor protein): involved in, IDA (occurs in hippocampal neuron) PMID:20395292
- Cd38 (CD38 molecule): involved in, IEP PMID:11399650
- Chi3l1 (chitinase 3 like 1): involved in, ISS; ISO
- Cited1 (Cbp/p300 interacting transactivator with ED-rich tail 1): involved in, ISS; ISO
- Crebbp (CREB binding lysine acetyltransferase): involved in, IEP PMID:15950780
- Cyba (cytochrome b-245 alpha chain): involved in, IEP PMID:16183707
- Epo (erythropoietin): involved in, IEP PMID:9321887
- Ets1 (ETS proto-oncogene 1, transcription factor): involved in, IEP PMID:16046515
- Fmr1 (fragile X messenger ribonucleoprotein 1): involved in, IEP PMID:10587350
- Gclc (glutamate-cysteine ligase, catalytic subunit): involved in, IEP PMID:15485876
- Ghr (growth hormone receptor): involved in, IEP PMID:14518239
- Hnmt (histamine N-methyltransferase): involved in, IEP PMID:8594930
- Ikbip (IKBKB interacting protein): acts upstream of or within, ISO
- Il1r1 (interleukin 1 receptor type 1): involved in, IEP PMID:10375024; ISO
- Il1rn (interleukin 1 receptor antagonist): involved in, IEP PMID:8906613
- Mir101a (microRNA 101a): involved in, IDA (occurs in hippocampal neuron) PMID:20395292
- Mmp3 (matrix metallopeptidase 3): involved in, IEP PMID:16290189
- Mthfr (methylenetetrahydrofolate reductase): involved in, IEP PMID:18726220
- Pcsk1 (proprotein convertase subtilisin/kexin type 1): involved in, IEP PMID:17283238
- Prkci (protein kinase C, iota): involved in, IMP PMID:19782155
- Ptger4 (prostaglandin E receptor 4): involved in, IEP PMID:10800959
- Ripk2 (receptor-interacting serine-threonine kinase 2): acts upstream of or within, ISO
- Slc25a4 (solute carrier family 25 member 4): involved in, IEP PMID:15950780
- Slc30a8 (solute carrier family 30 member 8): involved in, IEP PMID:19243577
- Sphk1 (sphingosine kinase 1): involved in, IEP PMID:15855330
- Trim63 (tripartite motif containing 63): involved in, IEP PMID:11679633
- Vegfd (vascular endothelial growth factor D): involved in, IEP PMID:17929249
- Xylt1 (xylosyltransferase 1): involved in, IEP PMID:19001053

Genes annotated directly: involved in, ISO (11):
Hdac4 Igbp1 Il1b Lgals5 Mir204 Rela Sele Src Taf9 Tle5 Traf6

Genes annotated directly: involved in, IEA; ISO (9):
- Irak1 (interleukin-1 receptor-associated kinase 1)
- Irak2 (interleukin-1 receptor-associated kinase 2)
- Irak3 (interleukin-1 receptor-associated kinase 3)
- Myd88 (MYD88, innate immune signal transduction adaptor)
- Prkca (protein kinase C, alpha)
- Smpd1 (sphingomyelin phosphodiesterase 1)
- Snca (synuclein alpha)
- Tnfrsf11a (TNF receptor superfamily member 11A)
- Ythdc2 (YTH N6-methyladenosine RNA binding protein C2)

Further genes annotated to more specific terms (109):
Ppp4c, Bcl2l1, Nkx3-1, Sirpa, Egr1, Cebpb, Fn1, Psmb9, Tank, St18, Gbp2, Nox1, Nr1d1, Ccl5, Icam1, Vldlr, Mapk9, Il17a, Hyal3, Adamts7, Hspa9, Myc, Muc2, Abcc2, Dab2ip,
Map2k7, Tollip, Bysl, Inhbb, Edn1, Rbmx, Adamts12, Mapk8, Ep300, Akap12, Gbp3, Sfrp1, Hes1, Actr3, Cd40, Ankrd1, Ptger3, Fgg, Hmgb1, Nox4, Fgb, Tnip2, Hif1a, Hyal1, Ccl3,
Ccl2, Cd47, Aqp4, Cfl1, Rora, Nos2, Rbmxl1, Kmo, Mapk11, Serpina3n, Usp10, Il1rap, Tfpi, Klf2, Hyal2, Pck1, Bmi1, Pawr, Has2, Mmp1, Mapk3, P2ry2, Epha3, Serpine1, Nfkb1,
Otub1, Mmp2, Ptgis, Cyp11a1, Smpd3, Pycard, Mmp9, Pdgfra, Rps6ka4, Sox9, Xdh, Acod1, Plcb1, Mapk13, Gbp1, Rps6ka5, Igfals, Cxcl2, Ikbkb, AABR07054614.1, Lcn2, Nfkbia, Epas1, Apoe, Il6,
Camp, Yy1, Muc19, Cactin, Map3k7, Fas, Mylk3, Irak4, Mir146a

Identifier: GO:0070555
Synonyms: response to IL-1
Parent terms: is a response to cytokine
Child terms with annotated genes: cellular response to interleukin-1 (119)
